nucleotide-excision repair, DNA damage recognition
Aspergillus nidulans FGSC A4, Gene Ontology annotations

The identification of lesions in DNA, such as pyrimidine-dimers, intrastrand cross-links, and bulky adducts. The wide range of substrate specificity suggests the repair complex recognizes distortions in the DNA helix.

Identifier: GO:0000715
Parent terms: is a chromosome organization; part of nucleotide-excision repair
Aspect: biological process
Evidence codes: IBA biological aspect of ancestor; IEA electronic annotation

Genes annotated directly (2):
- rad14 (DNA repair protein RAD14): involved in, IBA; IEA
- ANIA_04272 (DNA repair protein RAD16): involved in, IEA
